# pit sensillum T1

Organism: Drosophila melanogaster
Source: FlyBase phenotype annotations (phenotypic class, or the anatomical structure affected)

The most ventral of the five pit sensilla located in the distal region of the terminal organ, on the head of the embryo/larva. It is innervated by three dendrites, one of which terminates more proximally and ends with a tubular body, indicative of mechanosensation, the other two are the chemosensitive gustatory receptor C10 and C11 neurons (Rist and Thum, 2017).

Genes whose perturbation gives this phenotype (1):
- lush (lush): lush<1> PMID:15664171

Identifier: FBbt:00002701
Parent terms: is a pit sensillum of distal group
